# siRNA-mediated heterochromatin formation

Organism: Candida albicans SC5314
Source: Gene Ontology annotations
Aspect: biological process
Evidence codes: IBA biological aspect of ancestor

The formation of heterochromatin into a heterochromatin domain by a process mediated by a small interfering siRNA.

Genes annotated directly (1):
- CGA1: involved in, IBA

Identifier: GO:0141194
Parent terms: is a regulatory ncRNA-mediated heterochromatin formation
